TK10
Homo sapiens, Harmonizome dataset BioGPS Cell Line Gene Expression Profiles

TK-10 was derived from a specimen of primary RCC obtained following a left radical nephrectomy in a 43-year-old male on August 21, 1980. (BRENDA Tissue and Enzyme Source Ontology, BTO_0004283)

Set type: cell line
Association: gene-cell line associations by differential expression of gene across cell lines
Measurement: gene expression by microarray

High expression (545):
PRKAA2 HOXA2 FHOD3 PDZK1 SLC7A7 PDE6A CDK6 TBC1D12 ROR1 KL SPRYD7 ART4 MTNAP1 ALPK3 PPP2R2B LY75 POP1 MKNK1 INAVA FOXJ3 ERC1 IPO9 MYCBP USP24 JAK1
NMT1 FAM120A VCAM1 CDCA8 PFDN1 SCMH1 RLF MPZL1 MRPS15 RNF220 FNTA CAP1 DEPDC1 MED1 AK4 NHERF4 CDH16 ANKRD53 SIRPB1 GCNT1 NEUROD2 PLEKHA2 GALNT14 DRC3 HAVCR1
IL36R LTB4R2 MAP3K20 ADAMTSL3 LRRC37A3 POU5F1P3 TAPBPL LOC100505650 PPP1R9A AREG MTF1 PLPBP SEMA6A KPNB1 PXMP2 PCSK5 COA7 HOXA4 TRAPPC3 PARD3 AHCYL1 SMAD7 CDC14B DCLRE1C ZMPSTE24
C8orf44 EPB41L3 RASA1 NUP62 PPT1 MRPS7 CDC20 OSBPL9 USP36 HNF1B TMEM51 MED8 PTPN14 IGF2-AS SEMA6C ABCA12 GRB14 LNPEP LAMC2 ZFHX4 TRIM66 SMCP HOXA7 ANKRD2 RDH16
CSF2 ADAMTS3 TTC39A TSPAN2 REM1 RARRES2 ZMIZ2 IL15RA STAT1 STARD8 TCF15 WIPF2 PNPO FAF1 FAM171A1 CERT1 MATN4 IARS1 PTPRF HSPH1 TRIM14 HECTD3 PRDX1 ZMYND11 PTPN3
CNOT9 PGM1 NAA35 ACLY SEMA6B NPEPPS TPR TPX2 HOXA5 CWC25 CFLAR CUL1 TRMO MTOR NUP85 CANT1 KPNA2 DUSP12 CTAGE9 HDGF SKAP2 LOC389906 TNFRSF9 JCAD RHBDF2
CREB5 DNAAF11 NRG1 CAMTA1 TENM4 NHLH1 PDZK1IP1 ADORA1 CAMKV HOXA3 GP2 EREG GINS4 LHX1 QRSL1 RB1 PSMD11 MAP7D1 AATF NEK3 CHD7 SERBP1 STMN3 HOMER2 PRPF4
URM1 POLE3 YTHDF1 SF3A3 PSMD12 TAF9 NMT2 RAB14 KPNA3 GLS DDX31 NOTCH2 RPLP0 IL5 H3-3B LRRC59 ZNF652 VPS13A CAD NOL11 ECPAS CLSPN CCDC6 MAST2 CSF1
KCNJ16 C1QTNF1 OGDHL UGT8 YBX2 FXYD2 LTB PON3 VSIG4 DYSF KCNQ4 SCIN ASH1L NPFFR1 SRD5A1 OSGIN2 PAWR GINS1 PRPF40A ANAPC15 CDK12 FADD PBX3 GPBP1L1 ROM1
PCDHA9 CSPP1 MCM10 NDC1 UGT2A3 LEPROT HSPE1 DUSP10 LARP4B CDC123 EFCAB14 USP6NL SEPTIN2 SNIP1 EIF4A3 C1orf56 VANGL1 LRRC61 CREB1 MRPL58 BRIP1 APBA2 PFKP NUP214 MEAF6
FKBP15 BICD2 EGFR MAGOH SEPTIN8 PSMD1 S100A2 STIL PCDHGB5 N4BP3 UPF2 CKAP2 MED22 KIF2C YBX1 ATP5PB TICAM1 PHB1 DND1 MAK16 IBSP PFKFB3 SRGAP2 GJC2 LARP1
LAX1 PLEKHA6 GAL3ST1 ASTN2 NEFM CYRIA C3AR1 PODXL2 LRRC8E RASGRP1 MAP3K14 GJC1 STAT4 BCL2L11 MCTP1 GFRA1 ECT2 GTF2IRD1 MACF1 RAB11FIP1 UBQLN4 P3H2 EEF1AKMT3 SECTM1 PTBP3
GGA3 RPE VDAC1 GTF3C4 RAB3B TEX261 NELFB DLEU1 OSBPL3 UGCG CYFIP1 MYBL1 PAX8 CDC27 GNL2 FCGBP PRKDC POLR2D TOP2A PSME3 POLR1G CEP83 AGO3 MAN2A1 LRCH3
WWC1 RLIG1 ARL4C PPFIA1 NHLH2 JMJD6 ITGB7 FAAH VRTN TCL6 FGFR2 HOXA1 USP1 HOOK1 STAP2 PAQR5 CACNA1I STAB2 BMPR1B SLITRK5 ADAP2 GUCY1A1 P2RY2 SNORA21 TBX10
HJURP HMMR POGK LAMA2 ITM2B YY1AP1 BHMT2 GPATCH8 ARL5A MAPK9 HHAT ZWILCH SH2D4A RPS23 CBX1 TGFA CACYBP FSCN3 MAPKAPK2 SHANK2 LRRC40 KIN XPO4 RRS1 TRIM32
IGSF3 EBNA1BP2 CLSTN1 FOXO4 SEC14L4 SMAD6 NPM1 NDST1 RPL7 PRRC2C CASC3 KAT7 LRP5 ASXL2 SEPHS1 MARCHF7 STAC ABCC4 SLC4A4 SMC2 PPP2R3A RAD50 NFKB1 TOP6BL HROB
ZNF124 IL3RA FIRRM SLC26A2 EP400 ARHGEF5 PPP1R1A DNM1 LRRFIP1 JADE1 CENPF FGF21 RPL35A PRDM12 PTGIS PRM1 LTA FUT4 TAL1 CX3CL1 BMP2 ADAM28 HSPA4 ATP8A2 ASPHD1
UBAC1 PCDHB12 FBXW2 FGD6 GNPAT SPINK4 MGLL ZBTB43 TXLNGY TCERG1 SUPT20H HIVEP2 TP53BP2 TUBA3D PTDSS1 ATP5PD AHCTF1 PTPN13 SEMA4D IFT25 MRPL9 CTNNAL1 SLC2A6 SETX SMYD2
MFSD11 FAN1 WDCP CIT EPHB2 SMG7 E2F4 BRD3OS FUT5 GTPBP4 TNFSF9 DNTTIP2 AKR1B1 LAPTM4B SMO ATP5F1C TCOF1 SPAG9 TAF1A ZNF343 SMG1 PABPC3 HEATR1 FANCC RANBP17
HIP1R EPRS1 KAZN DYNC1I2 RNASET2 NFE2L3 SRM NYX TNIP1 MCCC2 RABEPK MPP2 RPL19 KCNMB4 PDE7B RPAP2 INPP5B EHMT1 GPR143 KCTD14 MAL C1orf116 PGBD5 RASSF2 MAGOH2P
LAD1 EPO MTMR11 KLF6 GP1BB FNDC8 MORC2 UTP20 NAT9 ZC3H12A SUMO4 SPAG1 ELOVL1 WDR3 CTSV GTF2H2B HSDL2 GTF3A NCBP1 CHST3 NDUFS1 EXOSC10 ALDH3B1 SEPTIN7 SF3B1
PSMD5 ZER1 MED13 TBC1D13 KMT5B NSA2 HSP90AA1 ARF3 DARS2 BIRC3 ITGB3BP PTER LMO4 PDS5B PPIP5K2 SAP30BP TMEM14B COL4A1 UBE2V2 NBN

Low expression (342):
UBE2S, ARCN1, PRELID3B, PRKD3, PIGP, DNAJC16, ACTR6, ACOT7, WDR45, ZNF322P1, C5orf22, CDK9, TERF2IP, ZDHHC4, KLHDC2, RANBP9, CEP164, GRAMD4, NADK, DIPK2B, HYOU1, PTS, LRRC47, SLC20A2, TEX264,
TCF7L1, PRR3, PC, DIPK1A, FDX1, ATP5MG, TOB1, HNRNPH2, PTPRU, PPP2R1B, SLC35A5, ZPR1, MRPL20, RCOR1, CCDC90B, SART1, RBM23, RDH11, SKP1, RNF141, UBXN6, C1orf174, SLC25A17, AASDHPPT, SLC35E2B,
UBB, QTMAN, GSTP1, BSDC1, SDC3, MARF1, ATG13, PANK4, EIF1B, NIPSNAP2, GATD3, SC5D, TRAPPC12, TRIM21, TRAPPC14, INTS15, MSANTD2, SLC35A2, FRG1, STX12, RER1, STX8, INTS11, CHD3, ERCC1,
BSCL2, DENND1C, TAF1B, MORC3, UTP6, MAN2C1, TRAPPC4, TBC1D17, EEF2, EXOC2, KCTD13, SCAND1, MBTPS1, DNAJA2, ARL2, BNIP2, RNF103, ALDOA, RABAC1, TMEM168, ZNF835, HMGA1, RPS25, SCAMP4, SRPRA,
CHMP5, CDK11A, SLCO2A1, CAMLG, CLINT1, RPL22, RGP1, VAMP2, EDEM1, USP22, UBE2B, BBIP1, CYB561D2, TCTA, GNB1, NUDT3, STX18, SEMA3G, PTGER1, TTC1, DAD1, TBCCD1, HEMK1, SEC24A, HIGD2A,
HTATSF1, MNT, PARN, MINDY1, LAGE3, NECTIN2, EI24, LYSET, FAM89B, RNF14, ATG3, AURKAIP1, ETFDH, FAHD2A, TSG101, RHBDD3, MMUT, KLHL21, DAP, TFCP2L1, HPS5, SDR39U1, ALCAM, EID1, HIRA,
H2BC12, FAM53C, ARID5B, TBC1D10B, PDCD4, ZNF45, SLC39A9, CUL5, EML3, H2AC17, INPP4B, IFITM2, PPP3R1, SNX19, WWP2, POLR2F, ARMCX6, RPA2, METTL9, PQBP1, DHPS, NAPG, HMBS, KATNB1, C11orf71,
FOXD1, DPF2, PSMC6, RAB28, DLAT, ZSCAN32, ACAD8, DNASE1L1, SAR1B, RAB23, PHF1, HERC5, EIF3G, ZNF140, TOPORS, LIN7C, PLGRKT, COX5B, SLC25A20, NDUFB6, IFT20, BCL2L13, TBCB, UBE4A, LMBRD1,
GLRX, GTPBP2, ZBED8, MAN2B1, GTF2H5, KPNA6, KAT5, DCPS, CUL4B, GATAD2A, MAGED2, ARHGEF18, ZSCAN16, KYAT3, RPL13P5, EOLA2, MYO5A, EOLA1, KDM6A, HERPUD1, POLR2I, SDF4, PSMC4, TSPAN5, ABCC2,
WDR13, SMARCA1, BACH1, IFNGR1, R3HDM2, LAMB2, CA14, ACO2, ABCC10, IRF2, FAM13A, SLC38A2, BTG3, COPG1, UFD1, CSTF2T, STUB1, SLC30A5, GSTM2, SIK3, ACAA2, BRD1, GNB1L, DVL2, RECQL4,
CHIC2, SNX15, CAAP1, SNRNP40, GLT8D1, RBM7, USP4, EIF4G3, MANEA, CASP9, SEC24D, EXOC1, SLC25A11, HIKESHI, ZNF23, TRIM5, CNBP, UBE2J1, ZBTB48, CLTB, TFPT, SPRY1, CHPF, TRMU, TAF10,
ADI1, CTBP1, IRF9, CMC4, RHOB, VIPAS39, CYB5B, LZTR1, DUSP11, SH3YL1, PLPP1, CNIH1, SRSF8, ZBTB1, GTPBP8, GALNS, GOLGA5, YIPF3, EEF1E1, ZBTB3, DET1, GSTM4, NEK7, PJA1, SUMO3,
BRD8, STN1, NUS1P3, TMEM267, SLC9A1, TMED9, H2BC15, THAP7, CHMP2B, COPE, MOCS3, IFIT5, NQO2, SNHG32, FXYD5, APOOL, DNAJB12, MID1IP1, TMEM9B, GFOD3P, WRAP53, ULK2, SPTSSA, APIP, PAF1,
HMGCS1, REEP4, NSDHL, RNF113A, RPN1, TTC33, DNAJC15, TMEM135, PIGO, VPS26C, CHMP1B, MZF1, SYF2, OSBPL11, ZNF430, CSGALNACT2, SPAG7
